Organism: Homo sapiens
Source: GenCC gene-disease validity submissions

Genes (1):
- GSN (gelsolin): moderate (autosomal dominant, Ambry Genetics); strong (autosomal dominant, Labcorp Genetics (formerly Invitae)) PMID:1652889 PMID:7720072; supportive (autosomal dominant, Orphanet) PMID:16258946 PMID:22068858; definitive (autosomal recessive, G2P); 1 more

Disease: Finnish type amyloidosis
Identifier: MONDO:0007097
